Organism: Homo sapiens
Source: DSigDB
Evidence: kinase inhibitor profiling, Roche panel

Targets (4):
- CLK4 (CDC like kinase 4): Ki 6.30957 nM
- MAP4K4 (mitogen-activated protein kinase kinase kinase kinase 4): Ki 10.0 nM
- CDC7 (cell division cycle 7): Ki 1.99526 nM
- ROCK2 (Rho associated coiled-coil containing protein kinase 2): Ki 7.94328 nM

Compound: Kinome_302
